Organism: Mus musculus (genes given as human orthologs)
Source: Harmonizome dataset Allen Brain Atlas Adult Mouse Brain Tissue Gene Expression Profiles
Set type: tissue
Association: gene-tissue associations by differential expression of gene across tissues
Measurement: gene expression by in situ hybridization

High expression (1488):
E2F3, DNA2, TRIM56, CALR3, TRIM63, ITFG1, RASSF6, GPR156, RIPK1, SETD5, CD5L, CD1D, CANX, SHISA2, GNAS, ABCA13, RNF139, FGFR3, AATF, HDGF, SAV1, SCRG1, ATF3, TOP3A, PRMT6,
CPE, ZFAND3, HSPB7, PACC1, TNXB, TM9SF4, RFX7, WNT8A, TIGD3, LANCL1, RPL12, RCAN1, GRN, BARHL2, SLC7A5, GNB2, PLAC1, BSX, PCDHGA12, WDR55, HOOK3, EPHA8, CPSF3, DUSP29, GAST,
HNRNPLL, LZTFL1, CENPO, RNF170, AIMP2, CST7, SLX9, SLA2, RBM6, TRIR, SLIT2, MAFK, FBXO8, DLX1, RNF38, CELSR3, C2orf68, ITM2B, TMEM120A, DOCK7, TIPIN, MRPL24, SYNPO2L, BMP15, KRT14,
MLC1, ZFAND2B, SLC5A12, POLR2C, SRP72, CUL7, RECQL5, NIPAL1, RYR3, PDILT, RPS6KB2, LSM14A, MEP1A, FAM76B, MSRB2, KDM4B, CALML5, CHD2, MTSS2, RANGAP1, HSP90B1, ASB4, LRRC45, MYOZ1, DDX5,
RRAS2, SGSM1, USF1, POU2F2, F8, EBI3, PDIA2, WBP1, PSMG2, TP53BP1, MYL6B, COL6A2, CAMK2G, AFF4, TIMP2, RPL37, TMEM165, ZBTB11, BCAN, CARTPT, BCL2L10, CYP4F22, CCNB1, MANSC1, ECHDC1,
P2RY1, SLC6A6, SMC2, ZNF426, NAA80, GHRHR, EGFL7, LRTM1, SLC15A2, POLD2, WIF1, P3H1, CHST7, DNAJC16, GTF2I, OBSCN, KTI12, TEX44, WASHC1, RFX1, H2AZ1, GPR174, DEGS2, SLC17A9, PAPOLA,
FBXL5, PGM1, CMPK1, HOXD10, TGFBR1, DUSP19, MAT1A, DERL2, SURF4, TAPBPL, CD96, NCF4, CENPF, PCSK1N, PPM1M, SOX12, AGPAT5, TSLIG3A, ZBTB20, C3orf52, SLC4A1, CYB5D2, RNASE9, CERT1, DCBLD1,
KLK3, CPA5, IRGC, TMEM273, MKRN1, CFAP58, ABCC12, TUT1, EVL, RER1, CAAP1, HES7, TMEM53, ZBP1, LOX, OSBPL2, RBM11, SFT2D2, ESCO2, C3orf38, IL24, TXNDC11, MPG, LMNA, ABHD14B,
CNN1, CD86, COL5A2, TNS3, NPDC1, HGFAC, CLU, RAD51AP1, COPA, RFC4, UHRF1, COMMD3-BMI1, CPN1, SLC35A1, SYCE1, MYEF2, CDK20, ACOXL, FAM114A2, HNMT, AADAC, PKP1, P3H4, CCNH, OR1D2,
LMBR1L, MIOX, IGFBPL1, CERS5, UBASH3A, FAM178B, DMWD, ERMAP, GUCY2C, SOX11, POU2AF1, RCC1, RBM4, HDC, MEX3D, PDLIM7, ARHGAP22, ZNF518B, CCDC77, FOXJ3, RALGPS2, ANAPC4, C2, AQP3, NUP155,
KIFC2, MTHFD2L, GRAP2, KIF18A, UNC119, FKBP6, ZIC5, ACOX1, SGIP1, PLXNC1, RAB24, NOP56, N4BP2L2, MOGAT2, FGG, ADGRV1, ITLN1, PCBD1, IL4, DCAF10, NAE1, HTR2A, ARMC8, GPR85, JUND,
ABCG2, FZD5, CBR1, RSU1, CREB3L3, SYTL4, ACER3, CXCR2, CRABP2, CXCR1, GZMK, CD200, ATP13A5, TMEM97, COL4A3, COL4A1, PARP9, BRD8, DAPK2, MRPS18C, PELI2, NXPH1, TMUB1, FXYD5, GABRQ,
MCRIP2, ALDH2, IL1RAPL1, FBLN1, OSTC, PSMG3, LILRA5, TCEAL7, NXPH4, DNAJC24, BIRC5, UCKL1, TMEM14C, PLK4, NKPD1, MAGEL2, SERPING1, GRIP1, CHPT1, GBP7, EDN2, SYT5, DRC1, ZSWIM5, ADGRL2,
VASH1, SLC38A7, TCL1A, GIN1, RPS6, KAT8, KATNA1, CBFA2T2, TTC4, FRAT1, STMN4, BLK, YJU2, ANXA13, LOC102723899, DPYSL5, HIF1A, RPL4, SRSF3, FOXB1, MYBPC2, BAIAP2L1, PDC, BIK, DLX3,
ATP6V1C1, STAT5B, CRLF2, PSMD4, PIK3C2B, SEC31B, POSTN, RPL6, THBD, TRIM28, PWP1, ARG1, MYCBP2, REG3G, SLC5A11, SSR4, GRM7, MTMR10, FASTKD5, SMIM14, S100A6, EPHB4, SDF4, PLEKHO2, FMO1,
FCER1G, PABPN1, SNCAIP, EPB41L2, SLAMF9, IMPA2, NFYC, KIF17, ENKUR, C2orf76, SHQ1, MSI1, MCTP1, EPYC, SDC4, OBI1, CLIC1, RPL8, MMAA, RIOK1, EPGN, KRT7, STK11IP, SSBP4, BAZ2B,
ACCS, INTS8, ARHGAP36, CLN3, TIMP1, USE1, CHRNA2, CCL22, MED27, DRAM1, MYO5B, AFM, CA8, FCRL5, PNMT, ALDH1L2, ATP8B2, UPP2, VIM, SNX9, EML6, TERF1, IZUMO3, EGF, HADH,
ANGEL2, ACADVL, RNASE4, SPMIP3, SELL, EPB41L5, IL18BP, IL21, MORN3, EMP3, NHLH1, MATK, ALPG, EFNA5, DNASE1L3, UBQLN1, USP21, SBNO2, PTDSS2, TIFAB, SSU72, ABHD16A, MCCC1, HFM1, TKT,
GLS, DBR1, FAM199X, CLDN10, UBXN2A, SPON2, FZD8, IL6R, VMA22, DPM3, EXOSC2, GPR35, TNFRSF11B, CYP26A1, KCNE4, G3BP1, RALBP1, ARHGEF17, GJB2, TP53RK, CETN3, DPEP1, IFITM3, SIGLECL1, SFPQ,
ZNF664, BUB3, CRTC3, RPS6KA6, C1S, LDB1, TMEM163, PRKAG2, VKORC1, H2BC10, BTN1A1, DNAH1, CXCL10, ELOVL3, CALCRL, BSPRY, C5orf63, PPAT, CLCC1, AGRP, SNAP47, ZNF346, DNASE1, MTF1, RNF40,
SLC7A7, ATP6V0A4, KCTD19, KCNE3, APOBEC3B, CDK18, TCEA2, APPBP2, SECTM1, ARL6, TMEM219, PIWIL4, ERP44, ISYNA1, F3, ALG5, SESN3, SFSWAP, ADI1, SCNN1G, CHRDL1, TSPAN3, TNRC6A, CBX2, SERPINA10,
FANK1, CCN4, KCNV2, CHD4, DUOXA1, KIAA1328, ZBTB24, ETAA1, IL17F, SET, HSD17B10, GPX3, HYAL1, FARS2, RNF135, ZNF362, NKIRAS2, POFUT2, TFE3, DDI2, LMTK3, PHAX, HTR3B, SLC5A3, METTL21A,
RPS16, PSKH1, TMLHE, NAGA, LRCOL1, ZNF565, MRM2, MARCKSL1, CSNK1E, TXN2, SEMA4G, CCDC93, USP16, PLET1, WFDC1, C11orf24, DNAJB12, MMP15, UFSP1, DDAH2, EXOC6, KDM8, MAEL, SPRY1, MTHFR,
CFAP418, SLC7A6OS, AOX1, C1orf56, PACRGL, ALPI, AADAT, RUFY4, SLC6A11, PIEZO2, ZC3H8, RPS11, OTOR, ZG16, THAP1, IFT52, OAF, FANCB, KRT17, MPO, CASQ1, CLDN22, TMEM106C, C1QTNF2, FAM228A,
NUBP2, VILL, AAR2, PIK3R4, D2HGDH, NPFF, SEMA4A, ZNF410, NGFR, FREM1, RGS7, NIPSNAP3A, FLT1, KDF1, NUP43, AARSD1, SBNO1, OR4C3, IDNK, SCG2, RETN, DCDC2, PMPCA, NUF2, RNPS1,
DGKB, SLC18A2, RFC3, CANT1, NUP210, NALF1, TMPRSS11D, IL38, RNF213, ACSM3, XBP1, GET4, RPL37A, KCNK13, TRIM47, IKZF1, PCDHB5, TLE2, ZNF250, CRTAP, HHAT, PNLIP, IL13RA1, CLEC12A, HLF,
RNF128, NIBAN1, DDX47, LMO1, ADAMTSL4, AKR1B10, SLC33A1, PAN3, ISG15, C19orf47, SRMS, CFAP68, PLCB3, TNFSF8, LIPH, EPX, DNASE2, NLRX1, LMAN2L, FRG1, CDK5, RIPPLY3, PELO, CORO1C, EAF2,
DYRK1A, CEP41, PDE9A, PLA2G6, HTATIP2, NR4A2, SEC61G, PPOX, MSN, NPR2, RP1L1, METTL18, DTL, BTK, CITED1, GRTP1, CYP1A1, TRAFD1, IFNAR1, TMEM209, SH3PXD2B, CMSS1, MMACHC, TAC1, CARD11,
NUFIP1, PDE6A, ENO4, C19orf81, NUCB2, ZNF623, GPRASP3, CNTN5, KATNBL1, SNU13, ZNF672, AUNIP, PPIH, ELL, TMC8, EIF4A3, GALNT15, TDRD3, UNC5D, FAM78A, TOR1A, DDX39A, FGF3, SLC3A1, DONSON,
DNAJC17, HCK, DYRK1B, GBA1, SMC5, MKLN1, RABL2A, SMS, RAX, PAFAH2, APOF, SRBD1, CMTM8, CIMIP4, NUDCD2, HLA-DQA1, CCL2, PPIL6, MMP28, ZCWPW1, CHGA, PLA1A, ENTPD1, PTS, FBXO32,
MORF4L2, MPZL2, UBR4, SSH3, APOC4, ZC3H12D, GNAO1, RAB11FIP3, ALG9, KERA, ARL10, ZDBF2, CISD2, DEPP1, C1orf35, MYL12B, FGB, MINDY4, DBNL, XXYLT1, UBE2A, PARP8, RPS19, CACNG1, PLIN5,
GATA2, SDS, GNB1L, SGMS1, SLC25A32, ERBB2, CD226, CD63, LOXL3, GK2, POLR2K, REPS1, LRRC40, SRSF2, ADCK5, RHBDL1, PRR5, PELI1, GRM2, CMC2, CRYZ, ABCC9, P2RX2, SRD5A1, RIN2,
DHRS7C, TMEM201, FXYD1, SENP6, PTGS2, SFRP2, LRRC42, GPX7, CASTOR1, CD3E, GPC4, VIL1, CDK15, DND1, C3, NADSYN1, PIK3C2G, MAPKAP1, PARVG, CAV1, DCPH1, SLC26A8, TSC22D1, SLC33A2, ST8SIA3,
RCL1, CREM, ZNRD2, RNASE10, RPS23, THOC3, RASSF1, ZMYM3, AMACR, DNAH7, MMP11, PLEKHF1, VWA1, ME2, PTPRO, RWDD2B, DAPL1, PLCD1, RAB39A, CTXN2, WDR46, CLCA1, TMEM176B, GPR22, PANX3,
RASSF9, PGLYRP2, LIAS, DMTF1, TMEM79, RAC2, BDKRB1, SLC17A2, PHYH, NIT2, P2RX7, CSPG4, CNGA2, CLEC10A, SCN11A, PLSCR1, TRMT2A, GALM, ADM, C1orf53, KCNMB3, TMEM168, EDDM3B, NCAM1, STARD7,
PAH, TMED3, MGAT1, RPS25, TMEM38B, RPS28, BRCA1, GRHPR, OPN1LW, DDHD1, AREG, NRSN1, ZNF691, TECRL, TMEM95, SSR2, ECE2, RPL35, SUV39H2, CAPNS1, NSMCE1, GSTM4, NUPR1, NFIL3, BICRA,
FBXL4, TXNRD2, OAZ1, SIL1, SIRT5, PILRA, CTSK, TUBG2, TMEM144, MATN4, DNAJC11, ADAT1, CDK2, CCDC15, ADAT2, SHROOM1, MORN4, TLR2, SUOX, AGBL5, LEFTY1, KHK, RPA3, NLRP5, EMC3,
MTCL3, ZPR1, RAB23, MYPN, STK4, GPRC6A, NDUFB4, C10orf90, PKIG, ASF1B, PER3, CD180, ETFDH, CWC15, PTAFR, SLC5A2, DENND1C, C11orf91, EIF3M, EIF5A, IL20RB, GET3, EXOSC7, GRM6, RPL21,
TTLL9, LIME1, MPPED2, SHISA9, TNS2, EPHX1, INSL5, B3GALT4, IL2RB, OXGR1, MACROH2A1, PGM2, NAA15, MIER2, IGF2BP1, PRPH2, TMEM253, SLC28A2, PDE4B, ST18, LEPR, DCAF12L2, MATN1, SKIDA1, ARR3,
CCDC191, E2F1, TTC14, FASTKD4, CNTF, MRPS18B, CHRM5, DPH6, MYCBPAP, EIF4EBP1, CDC73, CALCR, ODAD1, HEYL, FAM149B1, NANS, CDKN2C, ANO1, ACTRT2, TMCO4, VWA3A, ANKRD10, RBMX2, GPX6, BRD3,
PCNX4, INHA, ACTR2, PEX12, EMC9, KLF4, BTC, ABCD1, TMEM9B, PLBD1, TRARG1, BEX4, CCNB2, FAR1, TSR3, DNAAF2, GRHL1, TOR4A, RNASE13, SLC47A1, SCYL1, YY1, LIN28B, TRIB3, GPR171,
TPH1, ZNF14, USP24, RASGRP3, RHPN1, TES, VPREB3, LHX9, CPA1, SLC35H1, TMEM106A, SEPTIN5, P2RX6, SPACA7, IFT46, F10, CYP1B1, RALGAPB, NPHS2, ARF6, SGSM2, GDPGP1, EPHB3, EDEM1, CERS3,
GGT1, PPP1R16A, TRAPPC6B, CCNE2, SLC25A35, COX7A2, POPDC1, TAT, RPS6KL1, EMC6, GMDS, FRMD5, LYZL6, PGF, CSNK2A1, PJA1, HSD17B2, ACSS1, GOLGA5, GSX1, NOP16, DMTN, GLIS2, TRAF5, HDAC10,
DUSP26, CFAP52, DCAF13, PDIK1L, HVCN1, MAOB, MZT2A, CCDC106, STAB1, FBP2, CCS, PROKR2, ZBTB7C, BIRC6, PPEF2, EFHD1, UBE2F, NATD1, RIPK3, ZNF580, ARPC1B, MRPS23, CRIPTO, FAM32A, PRG2,
ZSWIM3, MYOM3, CYP2E1, RPS2, TMEM218, TOLLIP, JADE1, TNK1, CD4, ANXA9, RPL7, TEX11, IPO9, ADISSP, GPN3, ALPK1, ZNF618, CASP8, ISL1, HSPA4, PPEF1, CHTF18, PRNP, TIMCC, IFRD2,
EGFLAM, EXOSC10, EXOSC3, CBX5, CDCA2, TMPRSS6, CDC14A, SH3TC2, ENKD1, MMS19, PKD2, CMKLR2, FBP1, ARHGAP17, PLAAT1, GPR37L1, MED7, IFIT1B, AKT1, FOLR2, SIRT3, SHISA4, ATPAF2, TFCP2, ENPP1,
RARA, MGARP, POU2F1, GLE1, REC114, HAUS4, GRXCR2, DPF2, PICALM, LAMB2, ALDH1L1, OLFML2B, PAPSS1, GJB6, PECR, OR51A7, WDR81, STMND1, WDR6, ERCC8, ZNF267, ADCYAP1, SP110, CDH3, IRAK4,
GNL3L, PCDHB14, GCLC, PUM3, LIPK, TAP2, GLO1, RPP21, FKBP3, RPS27L, RNF144B, SPATA4, ADRM1, UBE2O, RPS13, LILRB3, DDO, RNPEPL1, CDX2, PRSS50, UTF1, RGL2, AR, SCARA5, ARRDC1,
IDO2, BEND5, ATG7, RUSC1, DERA, ZFP82, METAP1D, TMT1B, SLC12A3, PDGFD, KLHL10, PHF23, FHL5, TREX1, WDR73, TRIM6, SNX11, TMEM185B, EXTL3, TM4SF4, PRPSAP2, LAIR1, FAH, MAP3K20, SOCS4,
TNFRSF19, GALNT13, CIAO3, TP53I11, SFN, RTCB, GSTA3, PLXNB2, MCM4, NAB2, ATP11B, OPLAH, SPAG11B, EMCN, MASP2, ADH1C, FERD3L, EXOSC5, PES1, REC8, BMAL1, MEF2B, APBA1, IL1R2, ERGIC1,
TMEM125, THAP2, TEX9, RPS20, ZFYVE19, DNHD1, MTHFD2, PPCDC, CDK7, HAUS8, TMEM176A, CD320, RNPC3, TRMT11, IFT74, IKBKB, GJB5, UCP2, NEK5, PLPP5, UNG, STX3, TBC1D32, STAT3, ISG20,
CIDEB, DCAF7, PIPOX, CELF4, ALCAM, CAMSAP1, ATF7, ERLIN2, PIGF, TRAM2, CD80, ARL14, STN1, ARHGEF1, PPM1G, CIZ1, TEX28, SLC17A6, WDR77, ANKRD49, PLEK2, PPP4C, LONP2, UPK1B, HECA,
PARD6G, DAP3, SPEM2, TRAK1, ZC2HC1C, HYCC2, ENTREP1, RABL3, THBS1, WBP4, SMC1B, ALKBH4, GOLPH3L, UGT1A3, SGCZ, AMFR, ALOX12B, SUGP2, TMEM208, MYL9, RPS10, GPS1, OR10P1, GPN2, ABHD5,
CRIP3, MCM3AP, PLA2G4A, SYNGR3, CAPN9, LIG1, CYP39A1, PPP1R14D, IL17D, EIF2S1, PIK3IP1, BTG3, GNMT, MMP9, INA, USP19, LENEP, MAB21L3, KLHL5, INTS9, GC, MAGEB16, TRAPPC5, TNFAIP6, RNF180,
SLC16A10, ITIH3, FSCN2, CLDN6, SLC44A4, PRKACB, CCN2, DTX3, G6PC1, GFPT2, P2RX1, ISY1-RAB43, IGF2BP3, TM9SF1, TAF1D, SIX3, BCL3, CYP4F8, TAF4B, MOSMO, MOGAT1, CHDH, NUBPL, GTF2H1, SMG9,
ENG, SPATS2, RNF168, RNF19A, TIMM50, HOXB6, KICS2, GPC6, NPL, RBM47, NLE1, NDUFV3, TNFRSF21, RASGRF1, ISLR, CHRNE, STAMBPL1, ANKMY2, PYGL, SLC19A3, CTF1, PXN, KIAA0040, FBXO2, PELI3,
MBL2, IAH1, SARDH, C17orf58, PDLIM2, C1GALT1, MTX2, PTPN22, ENTPD6, AXL, SMTN, POLE2, CELSR1, FOSL2, MAJIN, KCTD9, PATL1, TMEM161B, ZCCHC9, UBE2I, PABPC4, HNF4A, DDX3Y, FIBP, MOSPD1,
SPEF1, INMT, DNAAF5, UQCRQ, SEC24D, SEC61B, IL23A, EPCIP, RGMB, RPS12, ZFP42, PHTF2, MARCHF9, HORMAD1, OR52L1, FAM53A, RBL1, PLSCR3, GTF3C2, FEZF1, STMN1, FASLG, ACP2, PDZK1IP1, CIB1,
MAP7D3, ART4, TOR1B, SEZ6L, SPIDR, NDN, NDRG2, DNMBP, MELTF, LRRC43, B3GNT7, ZC3HC1, FXR2, KIF24, SLAMF1, TMEM204, UGP2, CD8B, TOM1, RNF115, RNF133, FBXO43, ZFAND2A, MYLK, GPANK1,
TCIM, GDPD2, CLEC4A, GLMP, KRT25, RIMOC1, FGFBP1, ETNK1, CXCL13, AUP1, CALB1, LSM2, DUOXA2

Low expression (144):
- KCNJ12 (potassium inwardly rectifying channel subfamily J member 12)
- THEM4 (thioesterase superfamily member 4)
- LIN52 (lin-52 DREAM MuvB core complex component)
- SYNDIG1L (synapse differentiation inducing 1 like)
- IL1RAPL2 (interleukin 1 receptor accessory protein like 2)
- NUP85 (nucleoporin 85)
- TRA2A (transformer 2 alpha homolog)
- OGDHL (oxoglutarate dehydrogenase L)
- CCDC87 (coiled-coil domain containing 87)
- LRRC59 (leucine rich repeat containing 59)
- TMEM61 (transmembrane protein 61)
- TBC1D5 (TBC1 domain family member 5)
- DHRS4 (dehydrogenase/reductase 4)
- STEAP2 (STEAP2 metalloreductase)
- ZNF597 (zinc finger protein 597)
- NAT9 (N-acetyltransferase 9)
- CDK8 (cyclin dependent kinase 8)
- KRT12 (keratin 12)
- HPGDS (hematopoietic prostaglandin D synthase)
- INTS15 (integrator complex subunit 15)
- SRARP (steroid receptor associated and regulated protein)
- PPIG (peptidylprolyl isomerase G)
- RBP2 (retinol binding protein 2)
- NUDT19 (nudix hydrolase 19)
- RNF220 (ring finger protein 220)
- STIM2 (stromal interaction molecule 2)
- FANCM (FA complementation group M)
- MOB4 (MOB family member 4, phocein)
- SH3BGRL3 (SH3 domain binding glutamate rich protein like 3)
- IPO8 (importin 8)
- PAIP1 (poly(A) binding protein interacting protein 1)
- CDK11A (cyclin dependent kinase 11A)
- MRE11 (MRE11 double strand break repair nuclease)
- CLDN17 (claudin 17)
- WDR7 (WD repeat domain 7)
- SVIL (supervillin)
- VWC2L (von Willebrand factor C domain containing 2 like)
- SLC15A5 (solute carrier family 15 member 5)
- RAB33B (RAB33B, member RAS oncogene family)
- NT5M (5',3'-nucleotidase, mitochondrial)
- IRF2BPL (interferon regulatory factor 2 binding protein like)
- RMC1 (regulator of MON1-CCZ1)
- UBN1 (ubinuclein 1)
- SLC45A1 (solute carrier family 45 member 1)
- LETM1 (leucine zipper and EF-hand containing transmembrane protein 1)
- MRPL49 (mitochondrial ribosomal protein L49)
- SLC25A40 (solute carrier family 25 member 40)
- UBE4B (ubiquitination factor E4B)
- RNF111 (ring finger protein 111)
- GRIA3 (glutamate ionotropic receptor AMPA type subunit 3)
- TMEM69 (transmembrane protein 69)
- NCKIPSD (NCK interacting protein with SH3 domain)
- SIN3A (SIN3 transcription regulator family member A)
- ZSWIM7 (zinc finger SWIM-type containing 7)
- XDH (xanthine dehydrogenase)
- GADD45A (growth arrest and DNA damage inducible alpha)
- CLPP (caseinolytic mitochondrial matrix peptidase proteolytic subunit)
- BORCS8 (BLOC-1 related complex subunit 8)
- SGF29 (SAGA complex associated factor 29)
- SPARCL1 (SPARC like 1)
- TMEM26 (transmembrane protein 26)
- FSAF1 (40S small subunit processome assembly factor 1)
- F11 (coagulation factor XI)
- URB1 (URB1 ribosome biogenesis factor)
- ADAM20 (ADAM metallopeptidase domain 20)
- PGP (phosphoglycolate phosphatase)
- RASSF3 (Ras association domain family member 3)
- TESC (tescalcin)
- GALNTL5 (polypeptide N-acetylgalactosaminyltransferase like 5)
- TIMM44 (translocase of inner mitochondrial membrane 44)
- HPS3 (HPS3 biogenesis of lysosomal organelles complex 2 subunit 1)
- PLS1 (plastin 1)
- HSPD1 (heat shock protein family D (Hsp60) member 1)
- UBE2C (ubiquitin conjugating enzyme E2 C)
- PSMD5 (proteasome 26S subunit, non-ATPase 5)
- TRIM10 (tripartite motif containing 10)
- PCNX2 (pecanex 2)
- TSLIG3B (tRNA splicing ligase complex subunit 3B)
- SPATA13 (spermatogenesis associated 13)
- TTC33 (tetratricopeptide repeat domain 33)
- PSTPIP1 (proline-serine-threonine phosphatase interacting protein 1)
- MBTPS2 (membrane bound transcription factor peptidase, site 2)
- NUP62 (nucleoporin 62)
- RETREG3 (reticulophagy regulator family member 3)
- SLC2A6 (solute carrier family 2 member 6)
- DHX37 (DEAH-box helicase 37)
- POM121L2 (POM121 transmembrane nucleoporin like 2)
- CFAP91 (cilia and flagella associated protein 91)
- PPP1R16B (protein phosphatase 1 regulatory subunit 16B)
- TMEM256 (transmembrane protein 256)
- ARL13A (ARF like GTPase 13A)
- OR5AR1 (olfactory receptor family 5 subfamily AR member 1)
- CCDC124 (coiled-coil domain containing 124)
- SPIN1 (spindlin 1)
- CEP295 (centrosomal protein 295)
- IPPK (inositol-pentakisphosphate 2-kinase)
- NCEH1 (neutral cholesterol ester hydrolase 1)
- GOPC (golgi associated PDZ and coiled-coil motif containing)
- PPM1H (protein phosphatase, Mg2+/Mn2+ dependent 1H)
- ZNF385B (zinc finger protein 385B)
- TLCD3A (TLC domain containing 3A)
- LRRFIP1 (LRR binding FLII interacting protein 1)
- PPDPF (pancreatic progenitor cell differentiation and proliferation factor)
- ASAP2 (ArfGAP with SH3 domain, ankyrin repeat and PH domain 2)
- SCFD1 (sec1 family domain containing 1)
- ST6GALNAC3 (ST6 N-acetylgalactosaminide alpha-2,6-sialyltransferase 3)
- BRSK1 (BR serine/threonine kinase 1)
- SRM (spermidine synthase)
- ABHD17A (abhydrolase domain containing 17A, depalmitoylase)
- RASA3 (RAS p21 protein activator 3)
- PIGQ (phosphatidylinositol glycan anchor biosynthesis class Q)
- HSPE1 (heat shock protein family E (Hsp10) member 1)
- STAM (signal transducing adaptor molecule)
- SAE1 (SUMO1 activating enzyme subunit 1)
- PGBD5 (piggyBac transposable element derived 5)
- AKAP7 (A-kinase anchoring protein 7)
- ADCK2 (aarF domain containing kinase 2)
- USP31 (ubiquitin specific peptidase 31)
- LMX1A (LIM homeobox transcription factor 1 alpha)
- SNRPD1 (small nuclear ribonucleoprotein D1 polypeptide)
- TMEM260 (transmembrane protein 260)
- DUSP5 (dual specificity phosphatase 5)
- UFM1 (ubiquitin fold modifier 1)
- RP2 (RP2 activator of ARL3 GTPase)
- GPATCH2L (G-patch domain containing 2 like)
- ANKZF1 (ankyrin repeat and zinc finger peptidyl tRNA hydrolase 1)
- LYSMD1 (LysM domain containing 1)
- TRAPPC3 (trafficking protein particle complex subunit 3)
- PNLIPRP1 (pancreatic lipase related protein 1)
- PSMC3 (proteasome 26S subunit, ATPase 3)
- ATP5MF-PTCD1 (ATP5MF-PTCD1 readthrough)
- SCN8A (sodium voltage-gated channel alpha subunit 8)
- LGI1 (leucine rich glioma inactivated 1)
- LUC7L2 (LUC7 like 2, pre-mRNA splicing factor)
- AP4S1 (adaptor related protein complex 4 subunit sigma 1)
- MAP7 (microtubule associated protein 7)
- UBQLN4 (ubiquilin 4)
- FAM13C (family with sequence similarity 13 member C)
- GGA3 (golgi associated, gamma adaptin ear containing, ARF binding protein 3)
- GRIPAP1 (GRIP1 associated protein 1)
- HMX2 (H6 family homeobox 2)
- DNAJA2 (DnaJ heat shock protein family (Hsp40) member A2)
- OXR1 (oxidation resistance 1)
- ABI1 (abl interactor 1)

Set: ventral part of THyB
